# Stem cell, Embryonic breast, Breast Cancer

Organism: Mus musculus
Source: CellMarker 2.0
Tissue: Embryonic breast
Condition: Breast Cancer

Marker genes (1):
- Adgra3 (adhesion G protein-coupled receptor A3): reported as Gpr125; experiment (PMID 35302059)

Cell Ontology: CL:0000034
Papers: Gpr125 is a unifying hallmark of multiple mammary progenitors coupled to tumor latency. Nature communications 2022 (PMID 35302059)
